# ADEFOVIR DIPIVOXIL

Organism: Homo sapiens
Source: DSigDB
Evidence: approved drug, PubChem bioassay activity

Targets (2):
- DRD3 (dopamine receptor D3)
- NFE2L2 (NFE2 like bZIP transcription factor 2): Potency 2.113 uM; Ratio Potency (uM) 3.75751 uM
